microRNA set: negative regulation of blood coagulation (GO:0030195)
Species: Rattus norvegicus
Database: miEAA, GO Annotations indirect mature

microRNAs (1):
rno-miR-1-3p
